RBPJ 22232070 CHIPSEQ NCS MOUSE
Mus musculus (genes given as human orthologs), ChEA3, literature ChIP-seq library

Content: genes bound by the factor in one published ChIP-seq study

Putative targets (25):
TCEA1, ANKRD39, RDH10, ADGRB3, FAM178B, IRS1, GPR45, IGFBP2, RPL37A, CTDSP1, ABI2, MRPL44, CUL3, BAG2, AFF3, HSPD1, SF3B1, LIPT1, DNPEP, REV1, DNER, BMPR2, KLF7, EPHA4, PAX3
